HS-GAG biosynthesis
Homo sapiens, Harmonizome dataset Reactome Pathways 2024

Link: https://reactome.org/PathwayBrowser/#/R-HSA-2022928
Set type: pathway
Association: protein-pathway associations from curated pathways
Measurement: association by literature curation

Genes (31):
- HS6ST1 (heparan sulfate 6-O-sulfotransferase 1)
- GPC4 (glypican 4)
- EXT2 (exostosin glycosyltransferase 2)
- HS6ST2 (heparan sulfate 6-O-sulfotransferase 2)
- HS3ST1 (heparan sulfate-glucosamine 3-sulfotransferase 1)
- GPC3 (glypican 3)
- HS3ST3A1 (heparan sulfate-glucosamine 3-sulfotransferase 3A1)
- EXT1 (exostosin glycosyltransferase 1)
- NDST4 (N-deacetylase and N-sulfotransferase 4)
- AGRN (agrin)
- SLC35D2 (solute carrier family 35 member D2)
- HS3ST6 (heparan sulfate-glucosamine 3-sulfotransferase 6)
- GLCE (glucuronic acid epimerase)
- SDC2 (syndecan 2)
- HS3ST2 (heparan sulfate-glucosamine 3-sulfotransferase 2)
- GPC2 (glypican 2)
- NDST2 (N-deacetylase and N-sulfotransferase 2)
- HS3ST5 (heparan sulfate-glucosamine 3-sulfotransferase 5)
- HSPG2 (heparan sulfate proteoglycan 2)
- GPC5 (glypican 5)
- GPC6 (glypican 6)
- SDC3 (syndecan 3)
- SDC1 (syndecan 1)
- GPC1 (glypican 1)
- HS3ST4 (heparan sulfate-glucosamine 3-sulfotransferase 4)
- SDC4 (syndecan 4)
- HS6ST3 (heparan sulfate 6-O-sulfotransferase 3)
- NDST3 (N-deacetylase and N-sulfotransferase 3)
- HS3ST3B1 (heparan sulfate-glucosamine 3-sulfotransferase 3B1)
- NDST1 (N-deacetylase and N-sulfotransferase 1)
- HS2ST1 (heparan sulfate 2-O-sulfotransferase 1)
